Gene set: ebf2
Organism: Homo sapiens
Source: Harmonizome dataset GeneRIF Biological Term Annotations
Set type: biological term
Association: gene-biological term associations from literature-supported statements describing functions of genes
Measurement: association by literature curation
early B-cell factor 2. The protein encoded by this gene belongs to the COE (Collier/Olf/EBF) family of non-basic, helix-loop-helix transcription factors that have a well conserved DNA binding domain. The COE family proteins play an important role in variety of developmental processes. Studies in mouse suggest that this gene may be involved in the differentiation of osteoblasts. [provided by RefSeq, Oct 2011] (NCBI Entrez Gene Database, 64641)

Genes (3):
- EBF2 (EBF transcription factor 2)
- NEWENTRY
- TNFRSF11B (TNF receptor superfamily member 11b)
